Organism: Mus musculus
Source: Gene Ontology annotations
Aspect: biological process
Evidence codes: IEA electronic annotation; IMP mutant phenotype; ISO sequence orthology; ISS sequence or structural similarity

Genes annotated directly (1):
- Slc17a8 (solute carrier family 17 (sodium-dependent inorganic phosphate cotransporter), member 8): involved in, IMP PMID:18278042; ISS; ISO; IEA

GO term: regulation of acetylcholine uptake
Any process that modulates the frequency, rate or extent of the directed movement of the neurotransmitter acetylcholine into a cell.
Identifier: GO:0051631
Synonyms: regulation of acetylcholine import
Parent terms: is a regulation of amine transport
Regulates: regulates acetylcholine uptake
